Organism: Homo sapiens
Source: ChEA3 tissue library, ovary
Content: genes co-expressed with the factor in samples of this tissue

Co-expressed genes (300):
RP11-170L3.6, ZNF519P3, VN1R10P, OR5H6, OR4A13P, CFTRP3, MTCYBP3, CA5AP1, CH17-132F21.4, OR6C65, MTND5P8, TBC1D21, OR2J2, AC009237.10, EDDM3B, ITGB1BP2, OCM, RP11-585F1.6, CYP2A13, OR51J1, KPLCE, OR6C5P, AC018892.8, OR8H2, BSPH1,
CT476828.11, CT476828.22, LIM2, OR2L6P, KIR2DL3, DEFT1P2, OR2J1, VN1R4, OR6C68, OR6P1, LYG2, OR10D4P, OR10G9, TRGJP1, AC108938.3, OR7E160P, POM121L2, OR1D5, TRAV35, OR1M1, OR1F2P, OR1D4, OR4C12, TRAJ6, OR6B1,
OR52M1, TRAV12-1, TRAV8-7, ZNF859P, GS1-388B5.3, OR7E37P, RP11-439M15.1, OR4K2, OR10G2, OR6X1, AC005488.11, MPL, OR2L3, KRT39, OR5H7P, OR4F6, HNRNPA3P5, OR5D18, KIR2DL2, TAS1R2, OR5H15, RETNLB, KIR2DS3, HNRNPA3P13, OR8K5,
ANKRD20A2P, HNRNPCL3, DEFB107A, C5orf47, C5orf52, INTS4P1, GRXCR2, OR1I1, GPX5, CELA1, DEFB110, GPR33, SMR3B, RGPD6, CDX4, FRG2EP, CLEC9A, KIR2DP1, SPO11, RP11-166N6.1, TRIM49B, TRDJ2, OR6Y1, AC004980.8, IGHV3OR16-11,
OR2AJ1, RP11-241F15.1, GSTM2P1, TRIM49C, TRIM43B, CAPN11, SLC5A4, PSKH2, BTG4, OR51F1, OR5BS1, SSX14P, OR6C74, HSPD1P3, NUTM1, OR56B4, GJA10, GHRHR, SPINT5P, RP11-632K20.2, PGLYRP3, OR4D1, OR1L8, CEP170P1, OR8U3,
MEPE, NF1P7, NXF4, OR4C4P, LRRC53, GOLGA8UP, CSN1S2AP, ODF4, OR2L5, IL9, RP11-508N22.11, OR7E129P, OR51A4, NCAN, LINC00328-2P, RP11-163O19.16, NPIPB1P, KRTAP15-1, OR4X2, OR7E145P, OR13G1, DEFB116, OR8K3, LINC03052, SIGLEC28P,
ZNF734P, DEFB127, UMOD, OR1F1, ZNF705B, RP11-578C11.2, BMS1P9, DNASE2B, TRAJ50, OR5AR1, PZP2P, TRAJ22, SEMG2, RP11-578F21.6, ROPN1, OR4K15, ZNF840P, RP11-163O19.1, AP000648.3, KRT1, ZNG1E, KRTAP11-1, RNF17, MROH3P, OR51H1,
SPRR4, TRIM51EP, CCDC196, OR6M2P, VWA8P1, CTAGE1, ST13P12, OR4M1, AC009237.4, OR56B1, OCM2, WFDC13, PSG7, RP11-119D9.4, CHEK2P2, IGKV1OR22-5, OR14I1, OR6N2, CH17-262O2.2, DEFB108E, ASB15, OPTC, TAAR1, RP11-707M1.9, NF1P9,
SPATA22, RP11-468N14.09, GOLGA6B, OR10J2P, SATL1, OR2T27, RP11-79C23.1, KRTAP25-1, PGBP, OR51M1, OR7A10, IL17F, TMEM202, SPDYE7P, OR51A2, SPATA19, RP11-114H24.2, CFAP141, OR2AG1, GOT1L1, PRAMEF35P, KIR3DL2, GSTA7P, OR52R1, LCE6A,
GOLGA6D, KIR3DL3, OR2L2, OR13F1, RP4-801G22.2, OR10G3, RESP18, OR1A1, C1orf105, MEP1B, ZNF285CP, GPR119, OR8G2P, OR4G2P, RP11-137P24.5, CIMIP6, OR4N3P, FKBP6, ANKRD18B, C1orf94, RP11-313I2.7, IL36B, C8orf89, UACA, RP11-533F5.2,
DEFB119, RSPO2, CHIA, KIR2DL4, LGALS13, CABS1, MYOZ2, OR6M1, RP11-360D2.1, PRAMEF20, MMP26, MAP3K19, NXPE1, OR52A5, SEC11B, RP11-56P9.11, RP11-454P7.1, OR2M4, OR6K6, TRAJ56, OR56A3, AC009237.13, RP11-213G2.3, OR1D2, OR9A4,
AC109829.1, TRAV11, AC068538.2, OR2L13, C7orf33, ACSBG2, ZNG1B, GU182355.5, RPL23AP53, ZNF705CP, ACCSL, KLRF2, SPDYE4, IZUMO3, SNURFL, RHAG, KRTAP21-1, BMS1P3, SULT6B1, RP1-321E8.5, PNLIPRP3, ZNF705EP, OR1E2, KIR2DL5B, OR10Z1

Transcription factor: FAM170A (family with sequence similarity 170 member A)
